# regulation of lipid storage

Organism: Mus musculus
Source: Gene Ontology annotations
Aspect: biological process
Evidence codes: IBA biological aspect of ancestor; IEA electronic annotation; IMP mutant phenotype; ISO sequence orthology

Any process that modulates the rate, frequency or extent of lipid storage. Lipid storage is the accumulation and maintenance in cells or tissues of lipids, compounds soluble in organic solvents but insoluble or sparingly soluble in aqueous solvents. Lipid reserves can be accumulated during early developmental stages for mobilization and utilization at later stages of development.

Genes annotated directly (6):
- Alkbh7 (alkB homolog 7): involved in, IMP PMID:23572141
- Fto (FTO alpha-ketoglutarate dependent dioxygenase): involved in, IMP PMID:19234441; IBA; IEA; ISO
- Mest (mesoderm specific transcript): involved in, IMP PMID:18644838
- Nr1h2 (nuclear receptor subfamily 1, group H, member 2): involved in, IBA; IEA
- Nr1h3 (nuclear receptor subfamily 1, group H, member 3): involved in, IBA; IEA
- Sirt1 (sirtuin 1): involved in, IMP PMID:22315447

Further genes annotated to more specific terms (45):
Abcg1, Acacb, Apob, Asxl1, Asxl2, C3, Cd36, Ces1a, Ces1e, Ces1f, Ces1g, Clstn3, Crp, Ehd1, Fxn, Hilpda, Ikbke, Itgav, Itgb3, Lep, Lpl, Msr1, Mup1, Mup11, Mup2,
Mup3, Mup4, Mup5, Nfkb1, Nfkbia, Pla2g10, Plin2, Plin3, Plin5, Ppara, Pparg, Ptpn2, Scarb1, Srebf2, Taok3, Tmem135, Trem2, Ttc39b, Vstm2a, Zc3h12a

Identifier: GO:0010883
Parent terms: is a regulation of cellular process
Regulates: regulates lipid storage
Child terms with annotated genes: positive regulation of lipid storage (22); regulation of cholesterol storage (17); negative regulation of lipid storage (26); regulation of triglyceride storage (4)
